Organism: Arabidopsis thaliana
Source: Gene Ontology annotations
Aspect: molecular function
Evidence codes: IDA direct assay

Genes annotated directly (3):
- AKR4C8 (NAD(P)-linked oxidoreductase superfamily protein): enables, IDA PMID:19616008
- ChlAKR (NAD(P)-linked oxidoreductase superfamily protein): enables, IDA PMID:19616008
- AT1G72590 (3-oxo-5-alpha-steroid 4-dehydrogenase family protein): enables, IDA PMID:26628744

Further genes annotated to more specific terms (5):
HSD1 3BETAHSD/D1 AT2G43420 DET2 3BETAHSD/D2

GO term: steroid dehydrogenase activity
Catalysis of an oxidation-reduction (redox) reaction in which one substrate is a sterol derivative.
Identifier: GO:0016229
Parent terms: is a oxidoreductase activity
Child terms with annotated genes: steroid dehydrogenase activity, acting on the CH-OH group of donors, NAD or NADP as acceptor (4); steroid dehydrogenase activity, acting on the CH-CH group of donors (2)
